BRIX1
Homo sapiens, Enrichr library BioPlex 2017

Set type: proteins that physically interact with the named protein or belong to its complex
Resource: http://bioplex.hms.harvard.edu/

Genes (35):
CNBP, DGCR8, EBNA1BP2, FGF8, GPATCH4, H1-4, H1-6, ILF2, MACROH2A2, MAGEB10, MAK16, MECP2, NIFK, NOP53, NPM1, PDGFB, PPAN, PRDM5, PRR11, PUM3, RBM34, RBM4, RPL18, RPL18A, RPL28,
RPL30, RPL37A, RRP8, RRS1, SART3, STAU1, WDR46, ZC3H3, ZC3HAV1, ZNF2
